positive regulation of JUN kinase activity (GO:0043507)
Caenorhabditis elegans, WormEnrichr library Coexpression Predicted GO Biological Process 2018

Set type: genes predicted for the term from their co-expression with genes already linked to it

Genes (200):
abts-3 ace-1 ace-3 acy-1 aex-3 aff-1 ags-3 apb-1 apd-3 apl-1 ark-1 arl-3 arx-3 asd-2 atat-2 atgp-1 avr-14 B0198.3 bicd-1 bug-1 C17H11.6 C56G2.4 ccb-1 ccch-1 ccep-290
cdk-14 cdka-1 ceh-34 ceh-48 che-12 che-3 cka-2 ckr-2 clip-1 cmd-1 cmk-1 cog-1 cpna-5 crtc-1 csnk-1 cwn-2 daf-19 dep-1 dhcr-7 dlk-1 dma-1 dsh-1 dyc-1 dyf-19 dyf-2
dyf-6 dyn-1 eat-16 efn-2 egl-19 egl-30 egl-9 ehs-1 elt-6 exc-5 exc-7 F10E7.9 F11E6.8 F43B10.1 F47G4.4 feh-1 fkh-9 flh-2 fos-1 frm-3 ftt-2 gar-2 gar-3 gid-2 glc-4
glr-1 glr-5 goa-1 gpa-7 gsa-1 his-71 hlh-30 ift-81 inpp-1 ins-1 ipp-5 jmjd-3.1 jnk-1 jph-1 kin-2 kin-20 kin-29 kin-36 klc-2 lad-2 ldb-1 let-607 lev-1 lgc-39 lgc-55
lin-11 lin-59 lron-14 mab-9 madd-4 mapk-15 marc-4 mec-2 mks-3 mpk-1 mvk-1 nab-1 nhr-3 nhx-5 obr-3 osm-6 pac-1 pct-1 pkc-1 plc-1 plx-2 pptr-1 pros-1 ptb-1 ptl-1
ptp-3 qui-1 rab-3 ras-1 rbf-1 rcan-1 rfip-1 rgs-1 rhgf-2 ric-19 ric-3 rrc-1 sad-1 saeg-1 sem-4 slo-1 smp-1 snf-11 sng-1 snt-1 snt-4 soc-2 sol-1 sox-3 sox-4
stn-1 sup-12 svh-2 svh-5 syd-1 sym-2 tag-180 tag-343 tbc-16 tnt-3 tpa-1 tub-1 twk-11 twk-13 twk-18 twk-31 twk-43 uig-1 unc-10 unc-103 unc-115 unc-129 unc-13 unc-14 unc-18
unc-2 unc-3 unc-36 unc-41 unc-43 unc-47 unc-6 unc-70 unc-73 unc-76 unc-79 unc-80 unc-83 unc-86 unc-9 unc-96 vab-3 vab-8 vab-9 vha-2 Y42A5A.1 Y67D8C.9 zag-1 zfh-2 zfp-1
